# Adenoma

Organism: Homo sapiens
Source: Enrichr library DisGeNET
Set type: genes associated with a disease
Resource: https://www.disgenet.org

Genes (999):
SEPTIN9, ABCB1, ABCC1, ABCC2, ABCC3, ABCC8, ABCG2, ACAD8, ACE, ACF, ACKR3, ACSL4, ACSL5, ADAMTS13, ADH1C, ADHFE1, ADIPOQ, ADORA2B, AFP, AGER, AGR2, AGT, AGTR1, AGTR2, AIP,
AKR1B1, AKR1B10, AKT1, ALB, ALCAM, ALDH2, ALOX12, ALOX15, ALOX15B, ALOX5, ALOX5AP, ALX4, AMACR, ANP32B, ANXA10, ANXA3, APAF1, APBA1, APBA2, APC, APC2, APEX1, APOBEC1, APOD, APOE,
APRT, AR, AREG, ARHGAP24, ARHGEF4, ARR3, ARRB1, ASCL1, ASCL2, ATG5, ATM, ATOH1, ATP1A1, ATP2A3, ATP2B3, ATP5F1B, AURKA, AVP, AXIN2, B2M, B3GAT1, B3GNT6, BAAT, BAG1, BAK1,
BAX, BCAR1, BCL2, BCL2L1, BCL2L11, BCL9, BCL9L, BDKRB1, BECN1, BGLAP, BID, BIRC5, BIRC7, BLM, BMI1, BMP4, BMS1, BRAF, BRCA1, BRD2, BSG, BUB1, BUB1B, C1QL1, C3,
CA8, CA9, CABLES1, CACNA1D, CACNA1G, CAHM, CALCA, CALM1, CALM2, CALM3, CALN1, CALR, CAMKMT, CASP1, CASP10, CASP3, CASP8, CASR, CAV1, CAV2, CBX7, CCAT1, CCK, CCKBR, CCL2,
CCL4, CCL4L1, CCL4L2, CCL5, CCNB2, CCND1, CCND3, CCNDBP1, CCNE1, CD14, CD34, CD44, CD74, CD82, CDC25A, CDC73, CDH1, CDH13, CDH20, CDH3, CDK2, CDK4, CDKN1A, CDKN1B, CDKN1C,
CDKN2A, CDKN2B, CDKN2C, CDKN3, CDX2, CEACAM1, CEACAM3, CEACAM5, CEACAM6, CEACAM7, CEBPB, CEMIP, CHD5, CHGA, CHI3L1, CHL1, CHST3, CIB1, CIB2, CILK1, CITED1, CKAP2, CLDN1, CLDN2, CLDN4,
CLDN7, CLU, CNTF, COL11A1, COL18A1, COL1A2, COL4A6, COMMD3-BMI1, CORO2A, COX8A, CPA1, CRABP1, CREB1, CREB3L3, CRH, CRHR1, CRHR2, CRISP2, CRP, CSE1L, CSF2, CSNK1D, CTBP1, CTNNB1, CTNND1,
CTSB, CTSE, CUL4A, CXADR, CXADRP1, CXCL1, CXCL12, CXCL5, CXCL8, CXCR4, CYB5A, CYP11A1, CYP11B1, CYP11B2, CYP17A1, CYP1A1, CYP1B1, CYP21A2, CYP26A1, CYP2A13, CYP2A6, CYP2A7, CYP2C9, CYP2D6, CYP2E1,
DAP, DCC, DCLK1, DCTN6, DEFA1, DEFA3, DEFA5, DERL2, DES, DHCR24, DICER1, DIS3, DKK1, DKK2, DKK3, DKK4, DLD, DLEU7, DMBT1, DNM1L, DNMT3A, DNMT3B, DRD2, DROSHA, DUSP6,
DVL2, E2F4, EDN1, EDNRA, EDNRB, EEF1A2, EEF1G, EFEMP1, EFNA1, EGF, EGFR, EIF2S1, EIF4E, EIF4EBP1, EIF6, ELAVL1, ENC1, ENO2, ENPEP, EPCAM, EPHA1, EPHB2, EPHB3, EPHB4, EPHX1,
EPS8, ERBB2, ERBB3, ERBB4, ERCC2, ERGIC2, ESR1, ESRP1, ETS1, ETV4, EYA4, EZH2, F2R, F2RL2, F3, FABP6, FAP, FAS, FASLG, FASN, FBN2, FBXW7, FGF13, FGF2, FGF20,
FGF3, FGF4, FGFR4, FHIT, FHL1, FHL2, FHL5, FLT4, FMO3, FN1, FOLH1, FOS, FOSL1, FOXL2, FOXM1, FSCN1, FSD1, FSD1L, FST, FTO, FUT4, FYN, FYRD1, FZD3, FZD6,
G6PC1, GADD45G, GALNT12, GAPDH, GAST, GATA2, GATA5, GATA6, GCLC, GCLM, GCM1, GCM2, GDE1, GDF15, GFRA2, GH1, GH2, GHR, GHRH, GHRHR, GHRL, GHSR, GIP, GJA1, GJB1,
GJB2, GJC1, GKN1, GLI1, GLUL, GNAS, GNB3, GNRHR, GPA33, GPC3, GPHN, GPT, GPX1, GREM1, GSK3B, GSM1, GSN, GSTA1, GSTK1, GSTM1, GSTP1, GSTT1, GUK1, H19, HAMP,
HCA1, HCRT, HCRTR1, HCRTR2, HDAC2, HDAC3, HES1, HEY2, HFE, HGD, HGF, HGS, HHIPL1, HIC1, HIF1A, HLA-DPB1, HLTF, HMBS, HMGA1, HMGA2, HMOX1, HNF1A, HNF1B, HPGD, HPGDS,
HRAS, HSD11B1, HSD11B2, HSD17B1, HSD17B7, HSD3B1, HSPA4, HSPA5, HTC2, HTN3, HTR4, HYCC1, ID1, IFI27, IFITM3, IFNG, IGF1, IGF1R, IGF2, IGF2R, IGFBP1, IGFBP2, IGFBP3, IGFBP7, IGSF1,
IHH, IL10, IL17A, IL1B, IL1RN, IL2, IL33, IL6, IL6ST, INHA, INHBB, INHBC, INHBE, INS, INSL3, INSR, INTS2, IRS1, IRX3, IRX5, ITGA4, ITGAM, ITGAV, ITGB2, JAG1,
JAG2, KCNA3, KCNE2, KCNH1, KCNH2, KCNH6, KCNH7, KCNJ1, KCNJ5, KCNK3, KCNK5, KISS1, KISS1R, KIT, KL, KLF17, KLF4, KLF5, KLF9, KLK11, KLK14, KLK4, KLK6, KLK7, KNG1,
KRAS, KRIT1, KRT19, KRT20, KRT7, LAMA3, LAMP3, LCN2, LEP, LEPR, LGALS3, LGALS4, LGR5, LHCGR, LIAT1, LIF, LIG4, LILRB1, LILRB2, LIN28A, LIN28B, LINC02210-CRHR1, LLGL1, LMAN1, LPAR1,
LRCH1, LRIG1, LRP6, LSAMP, LTA, LYZ, MAD1L1, MAGI1, MAL, MALL, MAP2K5, MAP3K8, MAPK1, MAPK15, MAPK3, MAPK7, MBD2, MBD4, MC2R, MCC, MCHR1, MCHR2, MCL1, MCM2, MDH1,
MDK, MDM2, MDM4, MED7, MEN1, MET, MGAT5, MGLL, MGMT, MIB1, MIB2, MICE, MIF, MIR100, MIR106A, MIR10A, MIR1207, MIR122, MIR130B, MIR135B, MIR137, MIR139, MIR143, MIR144, MIR145,
MIR150, MIR155, MIR15A, MIR182, MIR184, MIR21, MIR210, MIR214, MIR222, MIR23B, MIR24-1, MIR27A, MIR29C, MIR31, MIR342, MIR345, MIR34A, MIR371A, MIR375, MIR424, MIR425, MIR483, MIR497, MIR503, MIR511,
MIR517C, MIR601, MIR603, MIR760, MIR99A, MKI67, MLH1, MME, MMP1, MMP2, MMP3, MMP7, MMP9, MOK, MPG, MPO, MRC1, MRE11, MRGBP, MRPL28, MSH2, MSH3, MSH6, MST1R, MT-CO2,
MT-CO3, MT1A, MT3, MTAP, MTHFR, MTOR, MTR, MTRR, MUC1, MUC17, MUC2, MUC4, MUC5AC, MUC6, MUTYH, MVP, MXD1, MYB, MYC, MYCL, MYH11, MYH14, NAA16, NAT1, NAT2,
NAV3, NCAM1, NCOA3, NCOA6, NDRG2, NEDD9, NELL1, NEO1, NES, NEUROD1, NEUROG1, NEUROG2, NF1, NFE2L2, NFIB, NFKB1, NHERF2, NKD1, NKX2-1, NLK, NLRP3, NME1, NNAT, NOTCH1, NOX1,
NOXO1, NPM1, NPR2, NPRL2, NQO1, NR0B1, NR1H4, NR1I2, NR1I3, NR2F1, NR3C1, NR4A2, NR5A1, NRAS, NRCAM, NRP1, NRXN3, NTRK1, NTRK3, NTS, NTSR1, NUDT1, NUPR1, NUSAP1, NXT1,
ODC1, OGG1, OGN, OLFM4, OSM, PAK1, PARD3, PARP1, PAX2, PAX8, PCDHGC3, PCNA, PCP4, PCSK1, PCSK2, PCSK9, PDCD4, PDE11A, PDE4C, PDE8B, PDGFRB, PDZK1IP1, PGR, PGR-AS1, PHF20,
PHLPP1, PIGR, PIK3CA, PIM3, PITX1, PITX2, PKHD1, PLA2G10, PLA2G2A, PLAAT4, PLAG1, PLAGL1, PLAU, PLEC, PLK1, PMEPA1, PMS2, POLD1, POLR1G, POMC, POR, POU1F1, PPARD, PPARG, PPP1R13L,
PPRC1, PRAC1, PRDM5, PRDX2, PRKACA, PRKAR1A, PRKAR2B, PRKCA, PRKG1, PRKN, PRL, PRLR, PROM1, PROP1, PROX1, PRSS55, PSG2, PSG9, PSMD10, PSMD9, PTBP1, PTCH1, PTEN, PTGDS, PTGER2,
PTGER4, PTGIS, PTGS1, PTGS2, PTH, PTHLH, PTK2, PTMA, PTPN11, PTPRG, PTPRJ, PTPRM, PTTG1, PTTG1IP, PVALB, PVR, PWAR1, PYCARD, RAB18, RAB20, RAB8A, RAD51, RAF1, RAP1A, RAP1GAP,
RASAL1, RASSF1, RASSF2, RB1, RBL1, REG1A, REG3A, REG4, REN, RET, RETREG1, RGCC, RHBDD3, RIOX2, RIT2, RMC1, RN7SL263P, RND3, RNU1-4, RPL10A, RPS6KA6, RSPO1, RUNX3, S100A11, S100A4,
S100A8, SASH1, SAT2, SCARB1, SCG3, SCGB1A1, SCIN, SCTR, SDHC, SDHD, SELENOP, SERPINB5, SERPINE1, SERPINE2, SETD2, SETDB1, SFRP1, SFRP2, SFRP4, SGCG, SGK1, SH3BP4, SHH, SHMT1, SIRT1,
SKI, SKIL, SKP2, SLC12A1, SLC12A9, SLC19A1, SLC20A1, SLC23A2, SLC26A2, SLC26A3, SLC26A4, SLC2A1, SLC33A1, SLC38A1, SLC39A14, SLC52A2, SLC5A1, SLC5A5, SLC5A8, SLC9A2, SLC9A3, SLCO1B1, SLCO2A1, SLCO6A1, SLIT2,
SMAD2, SMAD4, SMAD9, SMARCA4, SMC1A, SNAP23, SNAP25, SNED1, SORD, SORT1, SOX17, SOX2, SOX9, SP1, SPART, SPATA13, SPDEF, SPEN, SPG7, SPHK1, SPINK1, SPINT1, SPN, SPP1, SPZ1,
SRPK1, SST, SSTR1, SSTR2, SSTR3, SSTR4, SSTR5, ST8SIA4, STAT3, STATH, STK11, STX1A, SUB1, SULT1A1, SULT2A1, SUZ12, SYNE1, SYNM, SYP, TAMALIN, TARBP2, TARBP2P1, TBP, TCF4, TCF7,
TCF7L2, TCFL5, TCN2, TERT, TEX30, TF, TFAP2E, TFF1, TFF3, TFPI2, TFRC, TG, TGFA, TGFB1, TGFBR1, TGFBR2, TGIF1, TGM2, THADA, THBS1, THBS2, THBS4, THRA, TIA1, TICAM2,
TIE1, TIMP1, TIMP3, TIPARP, TLE4, TLR4, TMED7, TMED7-TICAM2, TMEM115, TNC, TNFRSF10A, TNFRSF1B, TNFSF10, TNFSF13, TP53, TP73, TPD52, TPO, TRAPPC4, TRH, TRHR, TRIM13, TRIM21, TRIP10, TRPM7,
TSC1, TSC2, TSHR, TSPYL2, TWIST1, TWSG1, TXNRD1, TYMP, TYMS, UBE2C, UCN, UCN3, UGT1A1, UGT1A6, USP14, USP22, USP44, USP8, UTS2, UTS2R, VAMP1, VANGL1, VDR, VEGFA, VEGFB,
VEGFD, VHL, VIM, VSNL1, WIF1, WNT2, WNT3, WT1, XPC, XRCC1, XRCC5, XRCC6, XRCC6P5, YAP1, YBX3, YWHAZ, YY1, YY1AP1, ZACN, ZFP36, ZFP69B, ZHX2, ZNF217, ZNRD2
